# ERK7

Organism: Homo sapiens
Source: Harmonizome dataset Kinase Library Serine Threonine Kinome Atlas
Set type: kinase
Association: substrate-kinase associations from high-thorughput phosphoproteomics data
Measurement: protein phosphorylation by PSPA

mitogen-activated protein kinase 15.  (NCBI Entrez Gene Database, 225689)

Genes (100):
- ARHGEF17 (Rho guanine nucleotide exchange factor 17)
- BBC3 (BCL2 binding component 3)
- ARHGEF40 (Rho guanine nucleotide exchange factor 40)
- PLEKHG5 (pleckstrin homology and RhoGEF domain containing G5)
- FOXQ1 (forkhead box Q1)
- SRSF1 (serine and arginine rich splicing factor 1)
- SRSF2 (serine and arginine rich splicing factor 2)
- PHRF1 (PHD and ring finger domains 1)
- MICAL3 (microtubule associated monooxygenase, calponin and LIM domain containing 3)
- AAK1 (AP2 associated kinase 1)
- PRKAG2 (protein kinase AMP-activated non-catalytic subunit gamma 2)
- NECAB2 (N-terminal EF-hand calcium binding protein 2)
- KMT2D (lysine methyltransferase 2D)
- ARHGEF5 (Rho guanine nucleotide exchange factor 5)
- POC5 (POC5 centriolar protein)
- WNK1 (WNK lysine deficient protein kinase 1)
- KMT2B (lysine methyltransferase 2B)
- CBARP (CACN subunit beta associated regulatory protein)
- THRAP3 (thyroid hormone receptor associated protein 3)
- SGPP1 (sphingosine-1-phosphate phosphatase 1)
- MICALL1 (MICAL like 1)
- MAP7D1 (MAP7 domain containing 1)
- INPPL1 (inositol polyphosphate phosphatase like 1)
- AKAP12 (A-kinase anchoring protein 12)
- RAB4A (RAB4A, member RAS oncogene family)
- NKX2-4 (NK2 homeobox 4)
- SPATA2L (spermatogenesis associated 2 like)
- ZMYM3 (zinc finger MYM-type containing 3)
- ANO2 (anoctamin 2)
- BAZ1A (bromodomain adjacent to zinc finger domain 1A)
- CCDC137 (coiled-coil domain containing 137)
- RBL1 (RB transcriptional corepressor like 1)
- RBL2 (RB transcriptional corepressor like 2)
- PHF10 (PHD finger protein 10)
- BCL11A (BCL11 transcription factor A)
- MDC1 (mediator of DNA damage checkpoint 1)
- BEST3 (bestrophin 3)
- FOXK1 (forkhead box K1)
- FOXK2 (forkhead box K2)
- CDC6 (cell division cycle 6)
- REXO1 (RNA exonuclease 1 homolog)
- BCL9L (BCL9 like)
- HCN2 (hyperpolarization activated cyclic nucleotide gated potassium and sodium channel 2)
- PLEKHA4 (pleckstrin homology domain containing A4)
- PODXL (podocalyxin like)
- NAV1 (neuron navigator 1)
- ORC1 (origin recognition complex subunit 1)
- HIVEP3 (HIVEP zinc finger 3)
- TRIP10 (thyroid hormone receptor interactor 10)
- FZR1 (fizzy and cell division cycle 20 related 1)
- TCOF1 (treacle ribosome biogenesis factor 1)
- DOCK1 (dedicator of cytokinesis 1)
- ZC3H12D (zinc finger CCCH-type containing 12D)
- RAD54L (RAD54 like)
- RNF123 (ring finger protein 123)
- PROSER3 (proline and serine rich 3)
- RPS6KB2 (ribosomal protein S6 kinase B2)
- CNKSR1 (connector enhancer of kinase suppressor of Ras 1)
- AUTS2 (activator of transcription and developmental regulator AUTS2)
- RB1 (RB transcriptional corepressor 1)
- TP53BP1 (tumor protein p53 binding protein 1)
- WNK3 (WNK lysine deficient protein kinase 3)
- RPAIN (RPA interacting protein)
- DAPL1 (death associated protein like 1)
- GAS2L1 (growth arrest specific 2 like 1)
- TBKBP1 (TBK1 binding protein 1)
- ZNF414 (zinc finger protein 414)
- SIPA1L2 (signal induced proliferation associated 1 like 2)
- EDC4 (enhancer of mRNA decapping 4)
- SIPA1 (signal-induced proliferation-associated 1)
- CD28 (CD28 molecule)
- NCOA2 (nuclear receptor coactivator 2)
- ERF (ETS2 repressor factor)
- MTX1 (metaxin 1)
- RSL1D1 (ribosomal L1 domain containing 1)
- AHDC1 (AT-hook DNA binding motif containing 1)
- TPR (translocated promoter region, nuclear basket protein)
- CCDC86 (coiled-coil domain containing 86)
- CENPT (centromere protein T)
- BRME1 (break repair meiotic recombinase recruitment factor 1)
- INTS3 (integrator complex subunit 3)
- SPHK2 (sphingosine kinase 2)
- SPEN (spen family transcriptional repressor)
- SPEG (striated muscle enriched protein kinase)
- SOWAHB (sosondowah ankyrin repeat domain family member B)
- DAB2IP (DAB2 interacting protein)
- KIF1C (kinesin family member 1C)
- SETD1B (SET domain containing 1B, histone lysine methyltransferase)
- KCTD2 (potassium channel tetramerization domain containing 2)
- ZC3H13 (zinc finger CCCH-type containing 13)
- SRRM2 (serine/arginine repetitive matrix 2)
- ARHGAP22 (Rho GTPase activating protein 22)
- CCDC8 (coiled-coil domain containing 8 subunit of 3M complex)
- TAF4 (TATA-box binding protein associated factor 4)
- HDLBP (high density lipoprotein binding protein)
- LSR (lipolysis stimulated lipoprotein receptor)
- FOXO1 (forkhead box O1)
- INCENP (inner centromere protein)
- VPS37D (VPS37D subunit of ESCRT-I)
- ANKRD34A (ankyrin repeat domain 34A)
